Organism: Homo sapiens
Source: Harmonizome dataset DepMap CRISPR Gene Dependency
Set type: cell line
Association: gene-cell line associations by sensitivity of cell line to gene knockdown
Measurement: relative cell proliferation

Genes (459):
LPCAT1, IP6K1, AGPAT3, FADS2, TMEM164, STK39, ZNF710, TRIM24, ERG, PEX3, ADIPOR2, ARID4A, DIXDC1, FAR1, KRTAP5-10, ID3, SMR3A, CYB561A3, NPRL2, ANKH, ATAD3A, KYAT3, XPO7, GCLC, SELENOI,
TRIM33, REXO1, MEX3C, MEF2C, ATP6V0A2, ZNF556, PEDS1, ZNF680, AGPS, RAD50, HOXD12, HMX2, PAX5, ABCC3, OR52L1, IKZF1, OR2T8, PIF1, KRTAP9-8, CNKSR1, CXCL6, OR8D4, PEX2, TCEAL9, WASHC4,
OR10Z1, SLC30A1, EBF1, H2AC1, SEL1L, RUNX1, RALGAPB, MCOLN1, OR10H2, KRTAP10-11, NUP37, ARID3C, AKAP1, ZNF98, ATP5MJ, IL20RB, HLA-E, KCTD5, PIK3CD, SNX31, PEX7, PCYT2, ALAS1, ENPP5, AAGAB,
ERF, RAET1L, LRP10, MRPL52, ACSL4, GSS, OR10G9, OR2K2, CYP4B1, PDXK, GPSM1, OTOP3, PRR22, NLRP7, PPY, OR2T12, PATL1, SLC25A19, KRTDAP, SLC22A12, UBR3, ADCY9, OR7D4, ZNF34, NEXN,
USP17L13, C1orf50, BCL11A, SPI1, NKX3-2, ITPRIPL2, C6orf120, NDRG3, ATAD3B, RIBC1, ALAD, SPDYE4, ZNF366, KIAA1671, OR8B8, WDR86, RIMKLB, MBOAT7, ARHGEF15, RND1, CXCR2, C14orf180, SLC1A5, OR4A16, ZNF44,
DNAJC25, LCE3C, NCKAP1L, FOXL2NB, ZNF446, SLFN14, IP6K2, LIPT1, ERCC4, KRTAP4-5, SACK1F, ECT2L, DEFA5, PIM3, DOT1L, OR2A14, OR5L2, ZNF746, ZNF619, TMEM41A, PLCL1, RCN1, NAIF1, CREBBP, PRB2,
UNK, MZF1, WASHC3, SKIC2, PYCR2, CCDC47, TRIM49D1, TMED4, GALP, TCEAL3, CLPB, CRYBB2, PLEKHA4, TMEM135, STIP1, HCN2, ZNF479, OR1L4, CNOT12, HSPB1, MDH2, LCE3D, UBE2T, APOBEC3C, TRABD,
ZFP3, BIRC2, KLF13, ATL3, BCL2, ACOT2, RBP3, MYB, OR10H1, SLC16A11, EXOC7, GOLT1B, OR10K2, BCAN, PPTC7, ANAPC7, DCAF15, CCDC142, GADD45B, GIPC1, DNAJB11, SLC25A1, NMUR2, UCN, OR52E2,
GLTPD2, AGFG1, FARP2, CDCA4, OR2AG2, H2BC14, MYT1L, FEM1A, AK2, OTUD7A, MAPKAP1, UNC13B, CFC1B, DEPDC5, WSB1, ZNF468, WDR44, MCPH1, GNRH2, OR2M7, MTF1, FANCI, TAS2R46, TINAGL1, OR10A2,
CH25H, CST4, PRAMEF20, TRAPPC2L, DCPS, PLCL2, SLC16A1, RFWD3, SECISBP2, PRKAR1A, AMBRA1, DUSP9, KRTAP10-3, SPCS1, GPLD1, ZCCHC7, LAMTOR1, MRPS33, CPEB2, PMVK, CHFR, KRTAP10-1, TEX44, TBK1, RIOK3,
STK24, OR2M2, SLC2A14, CCNF, POTEF, TMX1, CYP7B1, CMTR2, HMBS, ZNF679, CAB39, CBFB, KSR2, ANKRD31, ABRAXAS2, DISP2, LIG1, FAM120C, SLC20A1, STMN1, H1-3, CCND3, ARMC8, SUN3, CFAP107,
PDHB, ABTB1, G6PD, DCP2, KIF17, ITPK1, PPCDC, CTSV, SLX4, NYNRIN, H2BC7, TENT4B, CDCA7, NBEAL1, PPCS, PEX19, CILP, CCDC93, NKTR, KRT75, SPACA1, RARB, FCAMR, UQCC1, OR1J1,
FLCN, ATP4B, SDHA, ZEB2, PAXIP1, PMM2, ZDHHC11, HEATR3, B3GNT4, PSG1, DOCK2, ADGRB2, ZNF91, PPT2, PRAMEF2, FH, AGBL4, TUBB2A, LDB1, MMGT1, C19orf18, CBFA2T3, ZNF559, PALB2, SUSD5,
STOM, BMP8A, ABHD11, HLA-DQB2, GOLGA6L6, CUEDC1, FBXO7, NOG, UBE2J2, EIF5B, CEP55, TSC1, HSP90AB1, NMNAT1, CCDC12, PPM1D, H3C11, MEA1, BNIP3, MMD, OR51E1, KLHL26, LPCAT3, FASLG, LDLR,
CCDC106, ZSCAN23, MAGOHB, REXO2, TRHDE, FBXL4, COMMD3, MICOS13, TEF, ZC3H4, PASK, DLD, CDIN1, GUCA1B, IDI1, ZFX, OR3A1, PTP4A3, PDHA1, PRAMEF12, TRAFD1, ZNF195, RFPL2, OR13F1, SH3GLB1,
MPHOSPH6, NECTIN3, SPATA46, OR1I1, VPS29, FHIT, SMARCD1, SEMA3F, SMARCC1, BOLA1, SREK1IP1, EXOC2, BRME1, AZIN1, C20orf96, SDHAF2, CRYAA, VPS53, PRAMEF1, OR13C4, CMPK2, DOLK, KRTAP5-1, GPR107, CCDC22,
SLC14A2, ZMIZ1, RFFL, TAF4, KCNA7, PRKRIP1, PEX13, H2BC10, ZPBP, NCLN, POM121, KRTAP10-9, SLC35G2, MARCHF6, ADGRL1, DHODH, BLTP2, LHFPL5, KCNK9, PET100, SYNC, FANCB, TNNT2, CHST4, FIS1,
GJD3, ACSL3, GOLGA8N, CRELD1, CEP104, KCNQ4, DPH6, FAM8A1, KRTAP9-9, SLC25A51, GCSH, VEZF1, POT1, C5orf52, OR2L2, MEIOB, ZP1, ATF7IP, RICTOR, SLC8B1, CBX4, RGSL1, H3C6, FANCD2, IFI6,
MICU3, HTR7, CEPT1, FAM220A, H2AC7, PRR23A, TRAF2, GAS7, MTHFD1

Set: REH
Link: https://depmap.org/portal/cell_line/ACH-000960
